microRNA set: Taste transduction
Species: Homo sapiens
Database: miEAA, miRPathDB KEGG mature

microRNAs (4):
hsa-miR-203a-5p, hsa-miR-4520-3p, hsa-miR-5695, hsa-miR-7106-3p
